# Ganglioside GT2 (d18:0/25:0)

Organism: Homo sapiens
Source: Harmonizome dataset HMDB Metabolites of Enzymes
Set type: metabolite
Association: protein-metabolite associations by manual literature curation
Measurement: association by literature curation

Genes (39):
B3GALT5, B3GNT5, CD1A, CD1B, CD1C, CD1D, CD1E, CPTP, GBA2, GBGT1, GLTP, GLTPD2, GM2A, GPAA1, LBP, NPC2, PIGA, PIGB, PIGC, PIGF, PIGG, PIGH, PIGK, PIGL, PIGM,
PIGN, PIGO, PIGP, PIGQ, PIGS, PIGT, PIGU, PIGV, PIGW, PIGX, PIGY, PIGZ, PLEKHA8, PLEKHA8P1

Link: http://www.hmdb.ca/metabolites/HMDB12034
